nuclear mRNA surveillance of mRNP export
Gallus gallus, Gene Ontology annotations

The set of processes involved in identifying and degrading incorrectly formed or aberrant nuclear mRNPs docked at the nuclear pore complex prior to export to the cytoplasm.

Identifier: GO:0071032
Synonyms: nuclear mRNA catabolic process of mRNAs in aberrant mRNPs; nuclear mRNA quality control of mRNAs in aberrant mRNPs
Parent terms: is a nuclear mRNA surveillance
Aspect: biological process
Evidence codes: IBA biological aspect of ancestor

Genes annotated directly (1):
- SWT1 (SWT1, RNA endoribonuclease homolog): involved in, IBA
